Organism: Homo sapiens
Source: Enrichr library Rummagene transcription factors
Set type: gene sets mined from supplementary tables of open-access papers
Resource: https://rummagene.com/

Genes (30):
- ADGRB1 (adhesion G protein-coupled receptor B1)
- APOE (apolipoprotein E)
- ATF3 (activating transcription factor 3)
- ATP1A2 (ATPase Na+/K+ transporting subunit alpha 2)
- CCN2 (cellular communication network factor 2)
- CD9 (CD9 molecule)
- COL4A1 (collagen type IV alpha 1 chain)
- DAAM2 (dishevelled associated activator of morphogenesis 2)
- DCLK1 (doublecortin like kinase 1)
- FRZB (frizzled related protein)
- GAP43 (growth associated protein 43)
- GSN (gelsolin)
- IER3 (immediate early response 3)
- KIF1A (kinesin family member 1A)
- LFNG (LFNG O-fucosylpeptide 3-beta-N-acetylglucosaminyltransferase)
- LPAR1 (lysophosphatidic acid receptor 1)
- MAP1B (microtubule associated protein 1B)
- NCALD (neurocalcin delta)
- NES (nestin)
- NGFR (nerve growth factor receptor)
- NR2F1 (nuclear receptor subfamily 2 group F member 1)
- OLIG1 (oligodendrocyte transcription factor 1)
- PTPRZ1 (protein tyrosine phosphatase receptor type Z1)
- S100B (S100 calcium binding protein B)
- SFRP1 (secreted frizzled related protein 1)
- SOX10 (SRY-box transcription factor 10)
- SPARC (secreted protein acidic and cysteine rich)
- TNC (tenascin C)
- TUBB2B (tubulin beta 2B class IIb)
- TUBB3 (tubulin beta 3 class III)

Set: PMC10319848-mmc1.pdf-3-SOX8 SOX8
Study: PMC10319848
